# ER-nucleus signaling pathway

Organism: Homo sapiens
Source: miEAA, miRPathDB GO Biological process mature

microRNAs (8):
- hsa-miR-223-3p
- hsa-miR-5587-3p
- hsa-miR-203a-3p
- hsa-miR-30c-5p
- hsa-miR-199a-5p
- hsa-miR-214-3p
- hsa-miR-625-3p
- hsa-miR-3664-3p
